Disease: dentin dysplasia type IC
Species: Xenopus laevis
Database: Alliance of Genome Resources disease annotations
Description: A dentin dysplasia characterized by tooth crowns that are normal in morphology, form, and color and roots that are short, blunt, and malformed, resulting in severe tooth hypermobility starting in late childhood followed by spontaneous tooth loss around 20 years of age, that has material basis in heterozygous mutation in the SSUH2 gene on chromosome 3p25.
Identifier: DOID:0070706
Synonyms: DENTIN DYSPLASIA, TYPE IC
Parent terms: is a autosomal dominant disease; is a dentin dysplasia
Evidence codes: IEA electronic annotation

Associated genes (1):
- ssuh2.L (ssu-2 homolog L homeolog): implicated via orthology, IEA based on SSUH2 (Hsa)
